GO term: mitochondrial large ribosomal subunit
Species: Mus musculus
Database: Gene Ontology annotations
Description: The larger of the two subunits of a mitochondrial ribosome. Two sites on the ribosomal large subunit are involved in translation: the aminoacyl site (A site) and peptidyl site (P site).
Identifier: GO:0005762
Parent terms: is a organellar large ribosomal subunit; is a mitochondrial protein-containing complex; part of mitochondrial ribosome
Aspect: cellular component
Evidence codes: IBA biological aspect of ancestor; IDA direct assay; IEA electronic annotation; ISA sequence alignment; ISO sequence orthology; ISS sequence or structural similarity; NAS non-traceable author statement; TAS traceable author statement

Genes annotated directly (53):
- Mrpl18 (mitochondrial ribosomal protein L18): part of, NAS PMID:25278503; ISS; IEA; ISO
- Mrpl33 (mitochondrial ribosomal protein L33): part of, NAS PMID:25278503; ISS; ISO
- Mrpl38 (mitochondrial ribosomal protein L38): part of, NAS PMID:25278503; IBA; IEA; ISO
- Mrpl52 (mitochondrial ribosomal protein L52): part of, NAS PMID:25278503; IEA; ISS; IBA; 1 more
- Mrpl30 (mitochondrial ribosomal protein L30): part of, NAS PMID:25278503; ISS; IBA; IEA; 1 more
- Mrpl1 (mitochondrial ribosomal protein L1): part of, NAS PMID:25278503; ISO; IBA
- Mrpl51 (mitochondrial ribosomal protein L51): part of, NAS PMID:25278503; ISS; IBA; IEA; 1 more
- Mrpl36 (mitochondrial ribosomal protein L36): part of, NAS PMID:25278503; ISS; IBA; IEA; 1 more
- Mrpl50 (mitochondrial ribosomal protein L50): part of, NAS PMID:25278503; ISS; IBA; IEA; 1 more
- Mrpl57 (mitochondrial ribosomal protein L57): part of, NAS PMID:25278503; IEA; ISO
- Mrpl40 (mitochondrial ribosomal protein L40): part of, NAS PMID:25278503; IEA; ISS; IBA; 1 more
- Mrpl43 (mitochondrial ribosomal protein L43): part of, NAS PMID:25278503; ISO; ISS; IBA
- Mrpl58 (mitochondrial ribosomal protein L58): part of, NAS PMID:25278503; ISS; IEA; ISO
- Mrps18a (mitochondrial ribosomal protein S18A): part of, NAS PMID:25278503; ISO
- Mrpl13 (mitochondrial ribosomal protein L13): part of, NAS PMID:25278503; ISO; ISS; IBA; 2 more
- Mrpl21 (mitochondrial ribosomal protein L21): part of, NAS PMID:25278503; ISS; IBA; IEA; 1 more
- Mrpl9 (mitochondrial ribosomal protein L9): part of, NAS PMID:25278503; ISS; IBA; IEA; 1 more
- Mrpl15 (mitochondrial ribosomal protein L15): part of, NAS PMID:25278503; ISS; IBA; IEA; 2 more
- Mrpl3 (mitochondrial ribosomal protein L3): part of, NAS PMID:25278503; ISO; ISS; IBA; 1 more
- Mrpl11 (mitochondrial ribosomal protein L11): part of, NAS PMID:25278503; ISO; ISS; IBA; 1 more
- Mrpl20 (mitochondrial ribosomal protein L20): part of, NAS PMID:25278503; ISO; ISS; IEA
- Mrpl10 (mitochondrial ribosomal protein L10): part of, NAS PMID:25278503; ISS; IBA; IEA; 2 more
- Mrpl4 (mitochondrial ribosomal protein L4): part of, NAS PMID:25278503; ISS; IBA; IEA; 1 more
- Mrpl41 (mitochondrial ribosomal protein L41): part of, NAS PMID:25278503; IEA; ISS; IBA; 1 more
- Mrps30 (mitochondrial ribosomal protein S30): part of, NAS PMID:25278503; IBA; IEA; ISO
- Mrpl49 (mitochondrial ribosomal protein L49): part of, NAS PMID:25278503; ISS; IBA; IEA; 1 more
- Mrpl53 (mitochondrial ribosomal protein L53): part of, NAS PMID:25278503; ISS; IBA; IEA; 1 more
- Mrpl22 (mitochondrial ribosomal protein L22): part of, NAS PMID:25278503; ISS; IBA; ISO
- Mrpl55 (mitochondrial ribosomal protein L55): part of, NAS PMID:25278503; IEA; ISS; IBA; 1 more
- Mrpl35 (mitochondrial ribosomal protein L35): part of, NAS PMID:25278503; IEA; ISO
- Mrpl24 (mitochondrial ribosomal protein L24): part of, NAS PMID:25278503; ISS; IEA; ISO
- Mrpl19 (mitochondrial ribosomal protein L19): part of, NAS PMID:25278503; ISS; IBA; IEA; 1 more
- Gadd45gip1 (growth arrest and DNA-damage-inducible, gamma interacting protein 1): part of, NAS PMID:25278503; IEA; ISO
- Mrpl14 (mitochondrial ribosomal protein L14): part of, NAS PMID:25278503; ISS; IEA; ISO
- Mrpl37 (mitochondrial ribosomal protein L37): part of, NAS PMID:25278503; ISS; IEA; ISO
- Mrpl2 (mitochondrial ribosomal protein L2): part of, NAS PMID:25278503; ISS; IBA; ISO
- Mrpl16 (mitochondrial ribosomal protein L16): part of, NAS PMID:25278503; ISO; ISS; IBA; 1 more
- Mrpl23 (mitochondrial ribosomal protein L23): part of, NAS PMID:25278503; ISO; ISS; IBA
- Mrpl32 (mitochondrial ribosomal protein L32): part of, NAS PMID:25278503; ISO; ISS; IBA; 1 more
- Mrpl47 (mitochondrial ribosomal protein L47): part of, NAS PMID:25278503; ISS; IBA; IEA; 1 more
- Mrpl54 (mitochondrial ribosomal protein L54): part of, NAS PMID:25278503; ISS; IBA; IEA; 1 more
- Mrpl42 (mitochondrial ribosomal protein L42): part of, NAS PMID:25278503; ISS; IBA; IEA; 1 more
- Mrpl17 (mitochondrial ribosomal protein L17): part of, NAS PMID:25278503; ISS; IBA; IEA; 2 more
- Mrpl34 (mitochondrial ribosomal protein L34): part of, NAS PMID:25278503; ISO; ISS; IBA; 1 more
- Mrpl45 (mitochondrial ribosomal protein L45): part of, NAS PMID:25278503; ISS; ISO
- Mrpl48 (mitochondrial ribosomal protein L48): part of, NAS PMID:25278503; ISS; ISO
- Mrpl44 (mitochondrial ribosomal protein L44): part of, NAS PMID:25278503; IDA PMID:26221731; ISS; IBA; 2 more
- Mrpl39 (mitochondrial ribosomal protein L39): part of, NAS PMID:25278503; ISS; IEA; ISO; 1 more
- Mrpl46 (mitochondrial ribosomal protein L46): part of, NAS PMID:25278503; ISS; IBA; IEA; 1 more
- mt-Rnr2 (16S rRNA, mitochondrial): part of, TAS PMID:7332926
- Mrpl28 (mitochondrial ribosomal protein L28): part of, NAS PMID:25278503; ISS; IBA; IEA; 1 more
- Mrpl12 (mitochondrial ribosomal protein L12): part of, NAS PMID:25278503; ISS; IBA; IEA; 1 more
- Mrpl27 (mitochondrial ribosomal protein L27): part of, NAS PMID:25278503; ISO; ISS; IBA; 1 more
